Organism: Homo sapiens
Source: Enrichr library Rare Diseases GeneRIF ARCHS4 Predictions
Set type: genes associated with a disease
Resource: https://www.ncbi.nlm.nih.gov/gene/about-generif

Genes (200):
GYS1, LRRC20, ZBTB47, PRKACA, CRAT, FGL1, HJV, PROB1, ASB2, MYH2, MAPKAPK2, UCP3, LDB3, PAH, KIF1C, OSGIN1, ALPK3, DUSP13B, NEB, MYOM2, SCN4A, NRAP, PDE4DIP, CA3, ACO2,
SEMA6C, FYCO1, FLII, ADSS1, MYH1, TNNT3, ATP2A1, MFN2, SLN, C4A, ART1, MYBPC2, RPL3L, HSPB6, TPCN1, MYADML2, RBM24, LRRC39, IL13RA1, ALDH4A1, KCNJ12, H6PD, RXRA, PYGM, PRKAG3,
CACNA1S, JPH2, SYNPO, ACTA1, F11, SGCA, TOM1, SMTNL2, PPP1R3C, MYOM1, SGCG, NUCB1, MYO18A, TXLNB, ARHGEF10L, MYF6, DUSP29, ACTN3, SYPL2, PDLIM3, LRRC14B, EPHX1, PROC, SNTA1, CORO6,
KLHL40, C2, RPL7P3, CACNG1, PPDPFL, GRINA, NAGLU, MAOB, MGAT1, ACSM5, ACADVL, SPEG, MYOT, PACSIN3, KLHL41, TMOD4, DHRS7C, TRDN, TMEM38A, ABRA, RP5-966M1.6, APOBEC2, KLHL38, LAMP1, SVIL,
ABCD1, POR, CLCN1, COQ8A, PHYH, FITM1, ANKRD23, MYBPC1, RTN2, SELENOP, CMYA5, MYOZ1, CKM, MYOZ3, FAM47E-STBD1, TPM2, C10orf71, SMTNL1, OPTN, SMYD1, TRIM54, SH3BGR, GRN, PGAM2, TMBIM1,
CTDSP1, C3, MGAT4B, STBD1, YIPF7, FBXO40, SQSTM1, CALML6, TNNI2, PEBP4, CLIC5, TCEA3, DNASE1L1, TCAP, VGLL2, DCAF6, SMCO1, LMOD2, GPT, TRIP10, TMEM127, ESRRA, TNNC1, SLC2A2, SDF4,
PERM1, STYXL2, MYOM3, ASB10, OBSCN, COX6A2, SRL, MYLK2, STAC3, MAT1A, CSRP3, GAMT, RYR1, EHBP1L1, ITIH4, MYL1, F2, USP13, FXYD1, XIRP2, FHL3, PLEKHM2, TNNT1, DUSP3, TNNC2,
NT5C1A, GAA, RP11-766F14.2, NFE2L1, PPP1R3A, FHL1, AMPD1, WI2-1896O14.1, MYPN, ZNF865, CASQ1, SHISA4, ENO3, FBP2, PGM1, CKMT2, HSPB8, PLPP7, MB, TMEM52, SEC16B, LDHD, PTP4A3, PFKFB1, OGDH

Gene set: Glycogen storage disease type 6
